GO term: lysosomal lumen acidification
Species: Schizosaccharomyces pombe
Database: Gene Ontology annotations
Description: Any process that reduces the pH of the lysosomal lumen, corresponding to an increase in hydrogen ion concentration.
Identifier: GO:0007042
Synonyms: lysosome pH reduction
Parent terms: is a vacuolar acidification
Aspect: biological process
Evidence codes: IBA biological aspect of ancestor

Shown not to apply (1):
- vma13 (V-type ATPase V1 subunit H): involved in, IBA
